Organism: Rattus norvegicus
Source: Rat Genome Database, Mammalian Phenotype annotations

Genes whose perturbation gives this phenotype (2):
- Gnal (G protein subunit alpha L): PMID:31678405
- Ube3a (ubiquitin protein ligase E3A): PMID:32066685

Phenotype: abnormal motor learning
anomaly in the ability to repeat a motor task requiring well coordinated movements and balance; measures cerebellar dependent learning
Identifier: MP:0002804
Synonyms: motor learning abnormalities
Parent terms: is a abnormal learning/memory/conditioning
